double row of wing sensilla
Drosophila melanogaster, FlyBase phenotype annotations (phenotypic class, or the anatomical structure affected)

Two rows of sensilla located towards the distal end of the anterior wing margin. The boundary between the triple row and the double row is a short distance distal of the point where the second longitudinal vein merges with the wing margin.

Identifier: FBbt:00004328
Parent terms: is a array of sensillum rows; part of wing margin
Child terms with annotated genes: dorsal row of double row of wing sensilla (10); ventral row of double row of wing sensilla (8)

Genes whose perturbation gives this phenotype (6):
- hth (homothorax): hth<Meis1-P2> (ectopic, somatic clone) PMID:10704395
- sbb (scribbler): sbb<6> (ectopic, somatic clone) PMID:11092812
- shn (schnurri): shn<2> (ectopic, somatic clone) PMID:11071762; shn<2> (cell autonomous, somatic clone) PMID:11071762; shn<1> (cell autonomous, somatic clone) PMID:11071762
- ptc (patched): ptc<Conf-1> (ectopic) PMID:11112325
- fu (fused): fu<14> (ectopic) PMID:11839821; fu<RX16> (ectopic) PMID:11839821
- smo (smoothened): smo<3> (ectopic, somatic clone) PMID:12702686

Further genes annotated to more specific terms (9):
ab, Dll, l(2)gl, sax, sina, N, hh, ct, Su(H)
